Phenotype: Focal impaired awareness automatism seizure
Species: Homo sapiens
Database: Human Phenotype Ontology gene annotations
Description: A focal seizure with automatism in which awareness is partially or fully impaired at some point during the seizure.
Identifier: HP:0032909
Parent terms: is a Focal impaired awareness motor seizure; is a Focal automatism seizure

Genes with this phenotype in their diseases (1):
- LAMC3 (laminin subunit gamma 3): occipital pachygyria and polymicrogyria (OMIM:614115, 1/3)
